# negative regulation of clathrin-dependent endocytosis

Organism: Sus scrofa
Source: Gene Ontology annotations
Aspect: biological process
Evidence codes: IBA biological aspect of ancestor; IEA electronic annotation

Any process that stops, prevents or reduces the frequency, rate or extent of clathrin-mediated endocytosis.

Genes annotated directly (4):
- ACADS (acyl-CoA dehydrogenase short chain): involved in, IBA
- NEU3 (neuraminidase 3): involved in, IEA
- UBQLN2 (ubiquilin 2): involved in, IEA
- UNC119 (unc-119 lipid binding chaperone): involved in, IBA; IEA

Identifier: GO:1900186
Synonyms: down regulation of clathrin coated pit-dependent endocytosis; down regulation of clathrin-dependent endocytosis; down regulation of clathrin-mediated endocytosis; down-regulation of clathrin coated pit-dependent endocytosis; down-regulation of clathrin-dependent endocytosis; down-regulation of clathrin-mediated endocytosis
Parent terms: is a negative regulation of receptor-mediated endocytosis; is a regulation of clathrin-dependent endocytosis
Regulates: negatively regulates clathrin-dependent endocytosis
